Organism: Homo sapiens
Source: GenCC gene-disease validity submissions

Genes (2):
- OVOL2 (ovo like zinc finger 2): limited (autosomal dominant, Ambry Genetics); strong (autosomal dominant, Labcorp Genetics (formerly Invitae)) PMID:26749309 PMID:28046031; definitive (autosomal dominant, G2P) PMID:26749309 PMID:28046031; strong (autosomal dominant, PanelApp Australia) PMID:26749309
- VSX1 (visual system homeobox 1): limited (unknown, Labcorp Genetics (formerly Invitae)) PMID:11978762 PMID:15623752

Disease: posterior polymorphous corneal dystrophy 1
Identifier: MONDO:0007378
